Organism: Homo sapiens
Source: Alliance of Genome Resources disease annotations
Evidence codes: IAGP association of genotype and phenotype

Associated genes (1):
- EGLN1 (egl-9 family hypoxia inducible factor 1): implicated, IAGP

Disease: familial erythrocytosis 3
A primary polycythemia that has material basis in heterozygous mutation in the EGLN1 gene on chromosome 1q42.
Identifier: DOID:0080338
Synonyms: ECYT3; EGLN1-RELATED CONDITION; GLRA2-RELATED CONDITION
Parent terms: is a autosomal dominant disease; is a primary polycythemia
